ABprpapaaa
Caenorhabditis elegans, WormBase anatomy annotations

embryonic cell

Identifier: WBbt:0006588
Parent terms: is a embryonic cell

Genes expressed here (10):
- egl-18 (Putative transcription factor egl-18): WBPaper00004833
- elt-6 (Transcription factor elt-6): WBPaper00004833
- hcp-3 (Histone H3-like centromeric protein hcp-3): uncertain, WBPaper00005281
- hlh-16 (BHLH domain-containing protein): WBPaper00039859; WBPaper00046940
- hlh-2 (Helix-loop-helix protein hlh-2): WBPaper00046940
- hlh-3 (Helix-loop-helix protein 3): WBPaper00046940
- nhr-2 (Nuclear hormone receptor family member nhr-2): uncertain, WBPaper00002779
- pop-1 (Protein pop-1): WBPaper00046940
- ref-2 (Zinc finger transcription factor ref-2): WBPaper00033076
- ten-1 (EGF-like domain-containing protein;Teneurin-1;Tox-GHH domain-containing protein): WBPaper00025239

Genes expressed here: WBPaper00040986 (4):
- F21D5.9 (C2H2-type domain-containing protein)
- myrf-2 (Myelin regulatory factor homolog 2, N-terminal)
- fkh-4 (Forkhead box protein fkh-4)
- ceh-41 (Homeobox domain-containing protein)
